RBPJ (recombination signal binding protein for immunoglobulin kappa J region)
Homo sapiens, ChEA3 tissue library, lung

Content: genes co-expressed with the factor in samples of this tissue

Co-expressed genes (300):
CYTIP, FNBP1, ITPRIPL1, CTLA4, CD96, P2RY10, ZC3HAV1, CXCR6, BTG1, ICOS, CD6, UBE2D3, TERF2IP, PIK3IP1, CCSER2, PRDM1, DUSP10, LRRC8C, ZFP36L2, RGS1, IL2RG, RHOH, MPZL3, ID2, SARAF,
BATF, LCP1, TRAT1, CAMK4, FYN, IRF4, CD5, SYT11, LAG3, SMAP2, CDC42SE2, RORA, SLAMF1, ADORA2A, RP11-61L23.2, PTPN7, ITM2A, PTPN22, SYTL3, RUNX2, SAP30, C9orf78, GYPC, STAT5A, GBP2,
NELL2, PNRC1, PPP1R16B, JAML, PTGER4, DR1, RASGRP1, CD53, SELPLG, SP140, STK17A, PPP3CC, RAB8B, DEF6, SNX20, LPXN, IKZF1, CCR4, TAP1, CD200R1, SLC2A3, PDCD1, KLHL28, GNA13, KMT2E,
FOXO1, THEMIS, TNFRSF1B, RHBDD2, ITK, VAMP2, CBLB, RFTN1, NOD2, CLEC2B, GPR25, RUNX3, ITGAE, SKAP1, LEPROTL1, SP100, MAP4K1, CYLD, ALOX5AP, GPR171, RSBN1, LY9, EVI2A, CD7, IL21R,
ACAP1, APBB1IP, PTPRC, JAKMIP1, RASAL3, SLA, TSC22D3, LINC02694, SNAI3, CXCR4, RP11-75L1.2, HLA-A, NSMCE3, CD2, HERPUD2, LCK, PIM2, LSP1, KCNA3, TRBC2, CERK, SP110, RASSF5, INPP5D, TRBC1,
IGFLR1, RCSD1, EVI2B, TOMM20P2, HLA-B, ALDOC, TTC39C, GABPB1, NR3C1, C21orf91, HBP1, CLEC2D, MYO1G, SAMSN1, ATP5F1EP2, UBASH3A, CDC14A, TANK, ITPKB, METTL9, CREM, ITGB7, ARID5A, MXI1, CREBRF,
CHIC2, CRLF3, CD28, TRAC, GPBP1, ZNF831, RAC2, TOX, XCL1, SRSF4, IL10RA, MAT2B, CD3E, ARF6, GALM, SOCS1, APOBEC3H, IL16, TNIP3, GNG2, PLEKHF1, PAG1, BACH2, TNFRSF9, LAPTM5,
PSTPIP1, MIMS1, EIF4EP2, LDLRAD4, GFI1, CNOT8, RCAN3, BMAL1, SIAH2, ZNF699, ZNF654, CEP85L, ELF1, DUSP2, MGAT4A, IFI16, ARHGEF3, PIM1, SLC71A1, SESN1, PRKCQ, SH2D1A, SH2D2A, PRKCH, IL2RB,
IL9R, STK17B, GIT2, CD40LG, PPM1M, ITGA4, PBX4, RPS2P24, SLC7A5P2, TRIM59, CLDND1, FBXO33, FAS, IL27RA, FYTTD1, AC125232.1, CD69, TRIM38, TRAV4, KLRB1, SIRPG, CD3G, TNFRSF18, TRAV8-4, ASB2,
SLC30A7, RP11-95M15.2, C16orf54, DPF3, PDE4B, GPR183, TOX4, PARP8, XCL2, SRGN, ENTPD1, NLRP6, NMT2, CCNH, NFATC2, APOBEC3G, GBP5, HECA, S1PR4, IRF2, CCR5, HCLS1, CNOT6L, IL2, SIT1,
CYFIP2, PLCD1, ARHGAP9, CCR6, MORC3, TBC1D10A, GPR174, STK10, TRAV13-1, WTAP, HLA-C, ABCD2, RASSF1, PIK3CD, CD52, APOBEC3D, STAT5B, LLNLF-187D8.1, PDE3B, ARAP2, ARHGAP15, TRAV2, LCP2, GNA15, FOXP1,
CCR8, P4HA1, FGD3, TIGIT, STAT4, JAK3, DNAJB9, SCML4, HILPDA, PITPNC1, TNFSF8, CRTAM, STK4, CALHM2, TCF7, AC016739.2, TRAV8-2, ADGRE5, LTB, IFNG, TOPORS, ARID5B, IL12RB2, PYHIN1, ARPC2
